Gene set: RNF5
Species: Homo sapiens
Database: Harmonizome dataset Pathway Commons Protein-Protein Interactions
Description: ring finger protein 5, E3 ubiquitin protein ligase. The protein encoded by this gene contains a RING finger, which is a motif known to be involved in protein-protein interactions. This protein is a membrane-bound ubiquitin ligase. It can regulate cell motility by targeting paxillin ubiquitination and altering the distribution and localization of paxillin in cytoplasm and cell focal adhesions. [provided by RefSeq, Jul 2008] (NCBI Entrez Gene Database, 6048)
Link: http://www.ncbi.nlm.nih.gov/gene/6048
Set type: interacting protein
Association: protein-protein associations from low-throughput or high-throughput protein-protein interaction data
Measurement: association by data aggregation

Genes (83):
ABHD16A, ACBD3, ADRB2, AMFR, AP1M1, ATL3, ATP2A2, ATP2A3, BCAP31, CALR, CFTR, CHAF1B, CHI3L2, CKAP4, CLGN, CLN6, CTSD, DERL1, DHCR24, DNAJB11, ERGIC2, ERGIC3, ERLEC1, FHOD1, GANAB,
HM13, HNF4A, HSPH1, ITGAL, ITGB2, ITM2B, JKAMP, KIR3DL1, KIR3DL2, LDLR, LMAN1, LMAN2, MAVS, MESD, MPDZ, NGLY1, NRF1, OS9, PDIA3, PGRMC1, PHB1, PRKCSH, PTGDR2, PXN, RAB5IF,
RHOC, RPN1, RPS27A, SDF2, SDF2L1, SEC61A1, SEH1L, SEL1L, SSR4, STING1, SUN1, TGFBR1, TMEM38B, TNFAIP3, TRBC1, TRBV12-3, UBC, UBE2D1, UBE2D2, UBE2D3, UBE2D4, UBE2E1, UBE2E2, UBE2E3, UBE2G2,
UBE2J1, UBE2K, UBE2N, UBE2U, UBE2V1, UBE2W, UBE2Z, UGGT1
